# GOBP_UNSATURATED_FATTY_ACID_BIOSYNTHETIC_PROCESS

Organism: Mus musculus
Source: MSigDB 2026.2.Mm, GO biological process

unsaturated fatty acid biosynthetic process

Members (57):
- Abcd1 (ATP-binding cassette, sub-family D member 1)
- Abcd2 (ATP-binding cassette, sub-family D member 2)
- Alox12 (arachidonate 12-lipoxygenase)
- Alox15 (arachidonate 15-lipoxygenase)
- Alox8 (arachidonate 8-lipoxygenase)
- Anxa1 (annexin A1)
- Armc5 (armadillo repeat containing 5)
- Avp (arginine vasopressin)
- Avpr1a (arginine vasopressin receptor 1A)
- Cd74 (CD74 antigen (invariant polypeptide of major histocompatibility complex, class II antigen-associated))
- Cthrc1 (collagen triple helix repeat containing 1)
- Daglb (diacylglycerol lipase, beta)
- Decr2 (2-4-dienoyl-Coenzyme A reductase 2, peroxisomal)
- Edn1 (endothelin 1)
- Edn2 (endothelin 2)
- Elovl1 (ELOVL fatty acid elongase 1)
- Elovl2 (ELOVL fatty acid elongase 2)
- Elovl3 (ELOVL fatty acid elongase 3)
- Elovl4 (ELOVL fatty acid elongase 4)
- Elovl5 (ELOVL fatty acid elongase 5)
- Elovl6 (ELOVL fatty acid elongase 6)
- Elovl7 (ELOVL fatty acid elongase 7)
- Fabp1 (fatty acid binding protein 1, liver)
- Fabp5 (fatty acid binding protein 5, epidermal)
- Fads1 (fatty acid desaturase 1)
- Fads2 (fatty acid desaturase 2)
- Fads2b (fatty acid desaturase 2B)
- Fads3 (fatty acid desaturase 3)
- Hpgds (hematopoietic prostaglandin D synthase)
- Il1b (interleukin 1 beta)
- Mapk9 (mitogen-activated protein kinase 9)
- Mif (macrophage migration inhibitory factor (glycosylation-inhibiting factor))
- Pibf1 (progesterone immunomodulatory binding factor 1)
- Pla2g10 (phospholipase A2, group X)
- Pla2g3 (phospholipase A2, group III)
- Pla2g4a (phospholipase A2, group IVA (cytosolic, calcium-dependent))
- Pla2g4f (phospholipase A2, group IVF)
- Plaa (phospholipase A2, activating protein)
- Pnpla8 (patatin-like phospholipase domain containing 8)
- Prxl2b (peroxiredoxin like 2B)
- Ptgds (prostaglandin D2 synthase (brain))
- Ptges (prostaglandin E synthase)
- Ptges2 (prostaglandin E synthase 2)
- Ptges3 (prostaglandin E synthase 3)
- Ptges3l (prostaglandin E synthase 3 like)
- Ptgis (prostaglandin I2 (prostacyclin) synthase)
- Ptgs1 (prostaglandin-endoperoxide synthase 1)
- Ptgs2 (prostaglandin-endoperoxide synthase 2)
- Scd1 (stearoyl-Coenzyme A desaturase 1)
- Scd2 (stearoyl-Coenzyme A desaturase 2)
- Scd3 (stearoyl-coenzyme A desaturase 3)
- Scd4 (stearoyl-coenzyme A desaturase 4)
- Sco1 (SCO1 cytochrome c oxidase assembly protein)
- Sigmar1 (sigma non-opioid intracellular receptor 1)
- Sirt1 (sirtuin 1)
- Sphk1 (sphingosine kinase 1)
- Tbxas1 (thromboxane A synthase 1, platelet)

Exact source: GO:0006636
